ULK3 (unc-51 like kinase 3)
Homo sapiens, PTMsigDB

Category: kinase substrate sites curated by PhosphoSitePlus

Substrates and sites (2):
- ULK3 (unc-51 like kinase 3): S300; S350; S464; S384
- PIK3C3 (phosphatidylinositol 3-kinase catalytic subunit type 3): S249
